Organism: Homo sapiens
Source: Enrichr library Rare Diseases GeneRIF Gene Lists
Set type: genes associated with a disease
Resource: https://www.ncbi.nlm.nih.gov/gene/about-generif

Genes (28):
- ABL1 (ABL proto-oncogene 1, non-receptor tyrosine kinase)
- ACTA1 (actin alpha 1, skeletal muscle)
- ANPEP (alanyl aminopeptidase, membrane)
- BANF1 (barrier to autointegration nuclear assembly factor 1)
- BCLAF1 (BCL2 associated transcription factor 1)
- EMD (emerin)
- FHL1 (four and a half LIM domains 1)
- GET3 (guided entry of tail-anchored proteins factor 3, ATPase)
- GMCL1 (germ cell-less 1, spermatogenesis associated)
- ISL1 (ISL LIM homeobox 1)
- LEMD3 (LEM domain containing 3)
- LMNA (lamin A/C)
- LMO7 (LIM domain 7)
- MAPK1 (mitogen-activated protein kinase 1)
- MMP2 (matrix metallopeptidase 2)
- MTOR (mechanistic target of rapamycin kinase)
- MYH7 (myosin heavy chain 7)
- SGCE (sarcoglycan epsilon)
- SRC (SRC proto-oncogene, non-receptor tyrosine kinase)
- SUN1 (Sad1 and UNC84 domain containing 1)
- SUN2 (Sad1 and UNC84 domain containing 2)
- SYNE1 (spectrin repeat containing nuclear envelope protein 1)
- SYNE2 (spectrin repeat containing nuclear envelope protein 2)
- TIMP3 (TIMP metallopeptidase inhibitor 3)
- TMEM43 (transmembrane protein 43)
- TMPO (thymopoietin)
- TTN (titin)
- YTHDC1 (YTH N6-methyladenosine RNA binding protein C1)

Gene set: Emery-Dreifuss muscular dystrophy
